intraocular lymphoma
Homo sapiens, Harmonizome dataset DISEASES Text-mining Gene-Disease Association Evidence Scores

Set type: disease
Association: gene-disease associations from automated text-mining of biomedical literature
Measurement: association by text-mining

Genes (30):
IL10, PTPRK, CD22, IGHV4-34, GPR15, C19orf48P, BCL6, IL6, FOLR2, CXCR5, DPYSL5, FOLR1, PIK3CG, IGHV3-9, BCL10, CD7, CD4, CXCL13, IRF4, IGH, CCR1, PAX5, CD5, ERAS, TRAC,
CD19, MRAP, CD69, TLR9, PIM2
